Organism: Homo sapiens
Source: Harmonizome dataset GO Biological Process Annotations 2025
Set type: biological process
Association: gene-biological process associations from curated gene annotations
Measurement: association by literature curation

Genes (37):
- RIPK2 (receptor interacting serine/threonine kinase 2)
- TRAF6 (TNF receptor associated factor 6)
- ERC1 (ELKS/RAB6-interacting/CAST family member 1)
- PRDX4 (peroxiredoxin 4)
- MYO18A (myosin XVIIIA)
- TLR3 (toll like receptor 3)
- BIRC2 (baculoviral IAP repeat containing 2)
- NFKB1 (nuclear factor kappa B subunit 1)
- TLR2 (toll like receptor 2)
- DEFB124 (defensin beta 124)
- RELA (RELA proto-oncogene, NF-kB subunit)
- EP300 (EP300 lysine acetyltransferase)
- CARD11 (caspase recruitment domain family member 11)
- REL (REL proto-oncogene, NF-kB subunit)
- TLR7 (toll like receptor 7)
- TLR9 (toll like receptor 9)
- CHUK (component of inhibitor of nuclear factor kappa B kinase complex)
- RELB (RELB proto-oncogene, NF-kB subunit)
- NFKB2 (nuclear factor kappa B subunit 2)
- BCL3 (BCL3 transcription coactivator)
- TRADD (TNFRSF1A associated via death domain)
- IRAK2 (interleukin 1 receptor associated kinase 2)
- HACD3 (3-hydroxyacyl-CoA dehydratase 3)
- IKBKB (inhibitor of nuclear factor kappa B kinase subunit beta)
- IRAK1BP1 (interleukin 1 receptor associated kinase 1 binding protein 1)
- NLRC3 (NLR family CARD domain containing 3)
- TBK1 (TANK binding kinase 1)
- TRIM8 (tripartite motif containing 8)
- BIRC3 (baculoviral IAP repeat containing 3)
- CREBBP (CREB binding lysine acetyltransferase)
- IKBKG (inhibitor of nuclear factor kappa B kinase regulatory subunit gamma)
- MAP3K7 (mitogen-activated protein kinase kinase kinase 7)
- ADAM8 (ADAM metallopeptidase domain 8)
- IRAK1 (interleukin 1 receptor associated kinase 1)
- TLR4 (toll like receptor 4)
- TLR8 (toll like receptor 8)
- NFKBIA (NFKB inhibitor alpha)

Gene set: canonical NF-kappaB signal transduction
Link: http://amigo.geneontology.org/amigo/term/GO:0007249
